SMC2 (Saccharomyces cerevisiae): relations recorded in curated interaction databases

SMC2 interacts with BRF1 (BioGRID) [PMID 18708579]; CCR4 (BioGRID) [PMID 29158339]; CCT4 (IntAct) [PMID 19536198]; NAB2 (BioGRID) [PMID 19840948]; NDC80 (BioGRID) [PMID 10409732]; SGO1 (BioGRID) [PMID 24945276]; SMC3 (IntAct/BioGRID) [PMID 11087867, 21441928]; SMC4 (IntAct/BioGRID) [PMID 10811823, 12719426, 16554755, 21441928, 26904946]; SSA1 (IntAct/BioGRID) [PMID 19536198]; SSA2 (IntAct) [PMID 19536198].
SMC2 is in a complex with SMC4 (IntAct) [PMID 14681455, 16756491].